GO0051138 positive regulation of nk t cell differentiation
Mus musculus, miEAA, miRWalk GO mature

microRNAs (9):
- mmu-miR-106b-5p
- mmu-miR-15a-5p
- mmu-miR-17-5p
- mmu-miR-20a-5p
- mmu-miR-324-3p
- mmu-miR-340-5p
- mmu-miR-425-5p
- mmu-miR-9-5p
- mmu-miR-93-5p
